LIN54 (lin-54 DREAM MuvB core complex component)
Homo sapiens, ChEA3 tissue library, retina

Content: genes co-expressed with the factor in samples of this tissue

Co-expressed genes (300):
NPAT, SENP5, VCPIP1, PARG, ARFGEF1, FEM1C, CLOCK, LNPK, PDHX, DENND5B, JAK2, GDAP2, ATP11B, THAP5, SOCS4, ZRANB1, GOLGA4, TRIM23, CCDC186, BRD10, CEP350, GPATCH11, PIK3CA, SLAIN2, CEP120,
RO60, PDZD8, ARK2N, BRAF, SBNO1, ALMS1, HSPA4L, FBXO8, STX3, UBR3, EXOC8, PRKAA2, PIK3AP1, APLF, STRN3, MTMR9, STX12, RGPD8, SHOC2, NKIRAS1, NUP58, CASTOR2, DCUN1D1, R3HCC1L, LMTK2,
ERO1B, SDE2, PWWP2A, NEK4, ZYG11B, PLEKHM3, CCSER2, BLTP3B, PDCL, CSPP1, XPO4, WDR17, AHI1, DNAJC16, PLCG2, SETD2, RSRC1, RASA2, ZC3H6, GSKIP, RALGAPA1, KLHL8, TULP4, RAB3GAP2, PPP6R3,
EML6, XRN1, LRIF1, CWF19L2, ZGRF1, PHC3, APPL1, ZBTB34, VPS37A, DPY19L1P1, OXR1, RAPGEF2, LRRIQ1, LIN7C, EPS15, CNST, UNC13B, UBR2, SIK3, CUL3, KLHL11, GRPEL2, TOMM70, CFAP43, ARID2,
GAPVD1, CDS1, GAN, JMJD1C, HIPK1, TP53BP2, SEC24B, TMTC3, ARL13B, CDC40, COBL, IPMK, OXNAD1, PALS2, ATR, BAG4, RREB1, CDK13, AKAP11, ZNF148, RALGAPA1P1, ARHGAP5, ANP32E, TAF3, CDC73,
FNBP1P1, TSGA10, SAMD8, MYNN, UPF2, ATXN1, CDYL, SWT1, MAGI3, ASH1L, ZNF79, ZBTB43, CPEB3, FGD4, ZBTB11, SCLT1, PIWIL4, HSPA4, TENT4B, LARP1B, GAD1, LHFPL3, RORA, EXOC6, FHIP1A,
PTER, ATP6V1B2, ZNF483, KPNA4, MTMR7, SLC1A4, CCDC62, DPY19L2P2, MYO3A, BDP1, STXBP5, SLC35E1P1, PCDHAC1, ANKRD17, HYCC2, PARGP1, UCHL5, TOGARAM1, SCAF8, POU6F1, GLMN, FAM234B, MGAT4A, DNAJC6, KCNIP4,
WBP4, ZFYVE9, ZNF252P, PAFAH1B2, LIFR, CD47, SENP6, MAP3K1, BLTP1, PHF3, BBS7, GRK4, FNIP1, PTAR1, CDKL2, CUL5, USP12, ZPBP, FBXL17, SMU1, AMER3, CASP8AP2, SPTBN1, AMPH, AP3M2,
RNF180, PGGT1B, KCNB2, PAIP2B, DPF3, BIRC6, SMARCA2, CEP192, CHRM4, DNAAF11, GFOD1, DNM3, MDGA2, NEURL1, ELMOD1, AKAP9, RANBP2, SYNPR, LRRC37A15P, PTPDC1, PPP1R9A, AKNA, CATSPERT, HECTD1, POC5,
PINX1, ZNF800, NRL, SIPA1L2, SPATA6, THSD7B, KIF27, SP4, PELI2, CCSAP, COP1, RANBP9, ARHGEF12, TMEM237, ARG2, ZFAND4, FRMPD2, RC3H1, LRTM2, ANKRD42, CREBRF, WDR20, NCOA2, CASZ1, SAMD11,
ZNF876P, FAM222A, DDX6, CFAP210, RIMS2, SLC8A1, TMF1, HMGN1P7, HPCAL4, TSNAX-DISC1, ZNF782, RABGEF1, LRIT1, HS3ST3B1, PROM1, FAM76A, GIGYF2, TMCC1, ZNF639, LRRC8B, PIK3R4, PURB, SSX2IP, PIKFYVE, LYST,
MAK, ANO2, RBM27, RNF6, STPG2, THSD1, ANKRD26, RP11-403I13.4, NCOA1, BOD1L1, FIP1L1, TNRC6B, DIRAS2, LEMD3, KCNH7, PITPNM1, PPM1A, KIF2A, ROCK2, EYS, TULP1, SNX10, KRT8P46, SYT1, USH2A
